decreased population viability in presence of persistent double-strand breaks
Schizosaccharomyces pombe, PomBase single-locus phenotype annotations

A cell population phenotype in which a smaller than normal proportion of cells in the population is viable when double-strand breaks in DNA are continually made (for example, by constitutive expression of a nuclease).

Identifier: FYPO:0003927
Synonyms: reduced population viability in presence of persistent double-strand breaks
Parent terms: is a cell population viability

Genes whose perturbation gives this phenotype (5):
- lig4 (DNA repair ligase Lig4): lig4delta (deletion, cell growth assay) PMID:22093869; lig4delta (deletion, cell growth assay) PMID:24847916
- pku70 (Ku domain protein Pku70): pku70delta (deletion, cell growth assay) PMID:22093869; pku70delta (deletion, cell growth assay) PMID:24847916
- pol4 (DNA polymerase X family): pol4delta (deletion, cell growth assay) PMID:22093869
- xlf1 (XRCC4-like factor xlf1): xlf1delta (deletion, cell growth assay) PMID:22093869
- xrc4 (protein Xrc4): xrc4delta (deletion, cell growth assay) PMID:24847916
